pontocerebellar hypoplasia type 2B
Danio rerio, Alliance of Genome Resources disease annotations

A severe pontocerebellar hypoplasia that is characterized by progressive microcephaly, clonus, dysphagia and failure to thrive, has material basis in autosomal recessive inheritance of mutation in the TSEN2 gene.

Identifier: DOID:0060268
Synonyms: PCH2B; TSEN2-RELATED CONDITION
Parent terms: is a autosomal recessive disease; is a pontocerebellar hypoplasia type 2
Evidence codes: IEA electronic annotation

Associated genes (1):
- tsen2 (TSEN2 tRNA splicing endonuclease subunit): implicated via orthology, IEA based on TSEN2 (Hsa)
